# toxic encephalopathy

Organism: Mus musculus
Source: Alliance of Genome Resources disease annotations
Evidence codes: IEA electronic annotation

A nervous system disease that results from exposure to neurotoxicants and is characterized by an altered mental status, memory loss, and visual problems.

Associated genes (56):
- Abat (4-aminobutyrate aminotransferase): implicated via orthology, IEA based on Abat (Rno)
- Abcb1a (ATP-binding cassette, sub-family B member 1A): implicated via orthology, IEA based on ABCB1 (Hsa)
- Abcb1b (ATP-binding cassette, sub-family B member 1B): implicated via orthology, IEA based on ABCB1 (Hsa)
- Abcg2 (ATP binding cassette subfamily G member 2 (Junior blood group)): implicated via orthology, IEA based on ABCG2 (Hsa)
- Abcg3 (ATP binding cassette subfamily G member 3): implicated via orthology, IEA based on ABCG2 (Hsa)
- Aif1 (allograft inflammatory factor 1): marker via orthology, IEA based on Aif1 (Rno)
- Alad (aminolevulinate, delta-, dehydratase): marker via orthology, IEA based on Alad (Rno)
- Cacna1d (calcium channel, voltage-dependent, L type, alpha 1D subunit): implicated via orthology, IEA based on Cacna1d (Rno)
- Cat (catalase): marker via orthology, IEA based on Cat (Rno)
- Cdkn1a (cyclin dependent kinase inhibitor 1A): marker via orthology, IEA based on CDKN1A (Hsa)
- Comt (catechol-O-methyltransferase): implicated via orthology, IEA based on Comt (Rno)
- Ctsb (cathepsin B): implicated via orthology, IEA based on Ctsb (Rno)
- Cyp1a2 (cytochrome P450, family 1, subfamily a, polypeptide 2): implicated via orthology, IEA based on CYP1A2 (Hsa)
- Cyp2d10 (cytochrome P450, family 2, subfamily d, polypeptide 10): implicated via orthology, IEA based on CYP2D6 (Hsa)
- Cyp2d11 (cytochrome P450, family 2, subfamily d, polypeptide 11): implicated via orthology, IEA based on CYP2D6 (Hsa)
- Cyp2d12 (cytochrome P450, family 2, subfamily d, polypeptide 12): implicated via orthology, IEA based on CYP2D6 (Hsa)
- Cyp2d22 (cytochrome P450, family 2, subfamily d, polypeptide 22): implicated via orthology, IEA based on CYP2D6 (Hsa)
- Cyp2d26 (cytochrome P450, family 2, subfamily d, polypeptide 26): implicated via orthology, IEA based on CYP2D6 (Hsa)
- Cyp2d34 (cytochrome P450, family 2, subfamily d, polypeptide 34): implicated via orthology, IEA based on CYP2D6 (Hsa)
- Cyp2d40 (cytochrome P450, family 2, subfamily d, polypeptide 40): implicated via orthology, IEA based on CYP2D6 (Hsa)
- Cyp2d9 (cytochrome P450, family 2, subfamily d, polypeptide 9): implicated via orthology, IEA based on CYP2D6 (Hsa)
- Dbn1 (drebrin 1): marker via orthology, IEA based on Dbn1 (Rno)
- Ddc (dopa decarboxylase): marker via orthology, IEA based on Ddc (Rno)
- Drd2 (dopamine receptor D2): marker via orthology, IEA based on Drd2 (Rno)
- Drd3 (dopamine receptor D3): implicated via orthology, IEA based on DRD3 (Hsa)
- Egr1 (early growth response 1): marker via orthology, IEA based on Egr1 (Rno)
- Ep300 (E1A binding protein p300): marker via orthology, IEA based on Ep300 (Rno)
- Epha4 (Eph receptor A4): marker via orthology, IEA based on Epha4 (Rno)
- Ephx1 (epoxide hydrolase 1, microsomal): implicated via orthology, IEA based on EPHX1 (Hsa)
- Glul (glutamate-ammonia ligase): implicated via orthology, IEA based on Glul (Rno)
- Grk6 (G protein-coupled receptor kinase 6): implicated via orthology, IEA based on Grk6 (Rno)
- Gsk3b (glycogen synthase kinase 3 beta): implicated via orthology, IEA based on Gsk3b (Rno)
- Gsr (glutathione reductase): marker via orthology, IEA based on Gsr (Rno)
- Gstm1 (glutathione S-transferase, mu 1): implicated via orthology, IEA based on GSTM1 (Hsa)
- Gstm2 (glutathione S-transferase, mu 2): implicated via orthology, IEA based on GSTM1 (Hsa)
- Gstm3 (glutathione S-transferase, mu 3): implicated via orthology, IEA based on GSTM1 (Hsa)
- Gstm6 (glutathione S-transferase, mu 6): implicated via orthology, IEA based on GSTM1 (Hsa)
- Gstp1 (glutathione S-transferase, pi 1): implicated via orthology, IEA based on GSTP1 (Hsa)
- Gstp2 (glutathione S-transferase, pi 2): implicated via orthology, IEA based on GSTP1 (Hsa)
- Gstp3 (glutathione S-transferase pi 3): implicated via orthology, IEA based on GSTP1 (Hsa)
- Htr1a (5-hydroxytryptamine (serotonin) receptor 1A): implicated via orthology, IEA based on Htr1a (Rno)
- Igf1r (insulin-like growth factor I receptor): implicated via orthology, IEA based on IGF1R (Hsa)
- Il10 (interleukin 10): implicated via orthology, IEA based on Il10 (Rno)
- Il16 (interleukin 16): marker via orthology, IEA based on Il16 (Rno)
- Mapt (microtubule-associated protein tau): implicated via orthology, IEA based on Mapt (Rno)
- Mfn2 (mitofusin 2): marker via orthology, IEA based on Mfn2 (Rno)
- Mir155 (microRNA 155): marker via orthology, IEA based on MIR155 (Hsa)
- Mtor (mechanistic target of rapamycin kinase): implicated via orthology, IEA based on Mtor (Rno)
- Pdyn (prodynorphin): marker via orthology, IEA based on Pdyn (Rno)
- Penk (preproenkephalin): marker via orthology, IEA based on Penk (Rno)
- Ppp1r1b (protein phosphatase 1, regulatory inhibitor subunit 1B): implicated via orthology, IEA based on Ppp1r1b (Rno)
- Rela (Rela proto-oncogene, NFKB subunit): marker via orthology, IEA based on Rela (Rno)
- Rgs4 (regulator of G-protein signaling 4): implicated via orthology, IEA based on Rgs4 (Rno)
- Rnf20 (ring finger protein 20): marker via orthology, IEA based on RNF20 (Hsa)
- Slc18a2 (solute carrier family 18 (vesicular monoamine), member 2): marker via orthology, IEA based on Slc18a2 (Rno)
- Sod2 (superoxide dismutase 2, mitochondrial): implicated via orthology, IEA based on SOD2 (Hsa)

Further genes annotated to more specific terms (48):
- Ank3 (ankyrin 3, epithelial)
- Ankk1 (ankyrin repeat and kinase domain containing 1)
- Arhgef10 (Rho guanine nucleotide exchange factor 10)
- Avp (arginine vasopressin)
- C3 (complement component 3)
- Crhr1 (corticotropin releasing hormone receptor 1)
- Dio3 (deiodinase, iodothyronine type III)
- Dnmt1 (DNA methyltransferase 1)
- Dnmt3b (DNA methyltransferase 3B)
- Ehmt2 (euchromatic histone lysine N-methyltransferase 2)
- Foxo4 (forkhead box O4)
- Gabrb3 (GABRB3, gamma-aminobutyric acid type A receptor subunit beta 3)
- Gabrg2 (gamma-aminobutyric acid type A receptor, subunit gamma 2)
- Grin2b (glutamate receptor, ionotropic, NMDA2B (epsilon 2))
- Grm5 (glutamate receptor, metabotropic 5)
- Hc (hemolytic complement)
- Hdac2 (histone deacetylase 2)
- Hdac4 (histone deacetylase 4)
- Hsd11b2 (hydroxysteroid 11-beta dehydrogenase 2)
- Htr2a (5-hydroxytryptamine (serotonin) receptor 2A)
- Igf1 (insulin-like growth factor 1)
- Igf2 (insulin-like growth factor 2)
- Mat2a (methionine adenosyltransferase 2A)
- Mecp2 (methyl CpG binding protein 2)
- Mtr (5-methyltetrahydrofolate-homocysteine methyltransferase)
- Nr3c1 (nuclear receptor subfamily 3, group C, member 1)
- Nr3c2 (nuclear receptor subfamily 3, group C, member 2)
- Oprk1 (opioid receptor, kappa 1)
- Oprl1 (opioid receptor-like 1)
- Per2 (period circadian clock 2)
- Pnoc (prepronociceptin)
- Pomc (pro-opiomelanocortin-alpha)
- Prl (prolactin)
- Psmb1 (proteasome (prosome, macropain) subunit, beta type 1)
- Psmc6 (proteasome (prosome, macropain) 26S subunit, ATPase, 6)
- Pten (phosphatase and tensin homolog)
- Rasgrf1 (RAS protein-specific guanine nucleotide-releasing factor 1)
- Rhoa (ras homolog family member A)
- Rps6ka1 (ribosomal protein S6 kinase A1)
- Setd7 (SET domain containing (lysine methyltransferase) 7)
- Slc13a2 (solute carrier family 13 (sodium-dependent dicarboxylate transporter), member 2)
- Slc13a5 (solute carrier family 13 (sodium-dependent citrate transporter), member 5)
- Slc25a12 (solute carrier family 25 (mitochondrial carrier, Aralar), member 12)
- Slc6a4 (solute carrier family 6 (neurotransmitter transporter, serotonin), member 4)
- Tmcc1 (transmembrane and coiled coil domains 1)
- Tmcc2 (transmembrane and coiled-coil domains 2)
- Tmcc3 (transmembrane and coiled coil domains 3)
- Ube3a (ubiquitin protein ligase E3A)

Identifier: DOID:3602
Synonyms: nervous system poisoning; neurotoxic disorder; neurotoxic disorders; Neurotoxicity Syndrome; neurotoxicity syndromes; Neurotoxin Disease
Parent terms: is a syndrome; is a nervous system disease; is a Poisoning
Child terms with annotated genes: Alcohol-Induced Disorders, Nervous System (51)
